GO term: glycosylceramide metabolic process
Species: Rattus norvegicus
Database: Gene Ontology annotations
Description: The chemical reactions and pathways involving glycosylceramides, any compound formed by the replacement of the glycosidic hydroxyl group of a cyclic form of a monosaccharide (or derivative) by a ceramide group.
Identifier: GO:0006677
Synonyms: glycosylceramide metabolism
Parent terms: is a ceramide metabolic process; is a glycosphingolipid metabolic process
Child terms with annotated genes: glucosylceramide metabolic process (9); galactosylceramide metabolic process (6); glycosylceramide catabolic process (7)
Aspect: biological process
Evidence codes: ISO sequence orthology

Genes annotated directly (2):
- St6galnac3 (ST6 N-acetylgalactosaminide alpha-2,6-sialyltransferase 3): involved in, ISO
- St6galnac6 (ST6 N-acetylgalactosaminide alpha-2,6-sialyltransferase 6): involved in, ISO

Further genes annotated to more specific terms (14):
- Gba2 (glucosylceramidase beta 2)
- Ugcg (UDP-glucose ceramide glucosyltransferase)
- Fa2h (fatty acid 2-hydroxylase)
- B4galt3 (beta-1,4-galactosyltransferase 3)
- Lct (lactase)
- B3galt2 (Beta-1,3-galactosyltransferase 2)
- B3galt1 (Beta-1,3-galactosyltransferase 1)
- Gba1 (glucosylceramidase beta 1)
- Gba3 (glucosylceramidase beta 3)
- Psap (prosaposin)
- Galc (galactosylceramidase)
- Gla (galactosidase, alpha)
- Ugt8 (UDP glycosyltransferase 8)
- Gal3st1 (galactose-3-O-sulfotransferase 1)
